microRNA set: UQCRC2
Species: Homo sapiens
Database: miEAA, NPInter mature

microRNAs (141):
hsa-miR-100-3p, hsa-miR-103a-2-5p, hsa-miR-107, hsa-miR-1179, hsa-miR-1184, hsa-miR-1226-3p, hsa-miR-1231, hsa-miR-1243, hsa-miR-1262, hsa-miR-127-3p, hsa-miR-1272, hsa-miR-1276, hsa-miR-1293, hsa-miR-1305, hsa-miR-136-3p, hsa-miR-138-1-3p, hsa-miR-138-2-3p, hsa-miR-144-3p, hsa-miR-147b-3p, hsa-miR-148b-3p, hsa-miR-153-3p, hsa-miR-16-1-3p, hsa-miR-181a-2-3p, hsa-miR-182-3p, hsa-miR-186-3p,
hsa-miR-1910-5p, hsa-miR-1913, hsa-miR-196a-3p, hsa-miR-203a-3p, hsa-miR-204-5p, hsa-miR-2054, hsa-miR-208a-3p, hsa-miR-208b-3p, hsa-miR-211-5p, hsa-miR-2113, hsa-miR-218-1-3p, hsa-miR-218-2-3p, hsa-miR-219a-1-3p, hsa-miR-224-3p, hsa-miR-23b-3p, hsa-miR-24-2-5p, hsa-miR-25-3p, hsa-miR-26b-3p, hsa-miR-297, hsa-miR-300, hsa-miR-302f, hsa-miR-3065-3p, hsa-miR-3126-3p, hsa-miR-3134, hsa-miR-3163,
hsa-miR-3167, hsa-miR-32-3p, hsa-miR-324-3p, hsa-miR-326, hsa-miR-330-3p, hsa-miR-331-3p, hsa-miR-337-3p, hsa-miR-33a-3p, hsa-miR-33b-3p, hsa-miR-340-5p, hsa-miR-342-3p, hsa-miR-345-5p, hsa-miR-363-3p, hsa-miR-367-3p, hsa-miR-370-3p, hsa-miR-372-3p, hsa-miR-374a-3p, hsa-miR-374b-3p, hsa-miR-379-3p, hsa-miR-381-3p, hsa-miR-382-3p, hsa-miR-409-3p, hsa-miR-411-3p, hsa-miR-4261, hsa-miR-4264,
hsa-miR-4267, hsa-miR-4268, hsa-miR-4273, hsa-miR-4298, hsa-miR-4299, hsa-miR-4307, hsa-miR-4312, hsa-miR-4315, hsa-miR-4320, hsa-miR-4325, hsa-miR-433-3p, hsa-miR-449c-3p, hsa-miR-450b-3p, hsa-miR-455-3p, hsa-miR-485-3p, hsa-miR-488-3p, hsa-miR-493-3p, hsa-miR-495-3p, hsa-miR-497-3p, hsa-miR-499a-3p, hsa-miR-507, hsa-miR-508-3p, hsa-miR-513a-3p, hsa-miR-515-3p, hsa-miR-516a-3p,
hsa-miR-519e-3p, hsa-miR-522-3p, hsa-miR-544a, hsa-miR-545-3p, hsa-miR-548b-3p, hsa-miR-548d-3p, hsa-miR-548g-3p, hsa-miR-548q, hsa-miR-548x-3p, hsa-miR-556-3p, hsa-miR-557, hsa-miR-570-3p, hsa-miR-577, hsa-miR-589-3p, hsa-miR-596, hsa-miR-607, hsa-miR-612, hsa-miR-623, hsa-miR-624-3p, hsa-miR-627-5p, hsa-miR-628-3p, hsa-miR-631, hsa-miR-634, hsa-miR-647, hsa-miR-660-5p,
hsa-miR-661, hsa-miR-663b, hsa-miR-7-1-3p, hsa-miR-7-2-3p, hsa-miR-760, hsa-miR-762, hsa-miR-767-3p, hsa-miR-873-5p, hsa-miR-876-3p, hsa-miR-888-3p, hsa-miR-890, hsa-miR-891b, hsa-miR-92a-1-5p, hsa-miR-92b-3p, hsa-miR-93-3p, hsa-miR-96-3p
